Organism: Mus musculus
Source: miEAA, miRWalk GO mature

microRNAs (9):
mmu-miR-30e-5p, mmu-miR-24-3p, mmu-miR-425-5p, mmu-miR-301b-3p, mmu-miR-149-5p, mmu-miR-297a-5p, mmu-miR-7b-5p, mmu-miR-324-3p, mmu-miR-181a-5p

microRNA set: GO0031527 filopodium membrane
